Relations of Homo sapiens ELF5 in MSigDB transcription factor motif sets, through Pathway Commons

ELF5 has its expression controlled by ALX1; CREB1; FOXA1; FOXO4; GATA1; HNF1A; LEF1; NFE2L1; NR3C1; OR5I1; PGR; SRY; TCF3; TCF4; TRAF4.